Organism: Rattus norvegicus
Source: Gene Ontology annotations
Aspect: biological process
Evidence codes: IEA electronic annotation; IMP mutant phenotype; ISO sequence orthology; ISS sequence or structural similarity

Genes annotated directly (7):
- F2rl1 (F2R like trypsin receptor 1): involved in, ISS; IEA; ISO
- Ffar2 (free fatty acid receptor 2): involved in, ISS; IEA; ISO
- Ffar3 (free fatty acid receptor 3): involved in, ISS; ISO
- Htr2a (5-hydroxytryptamine receptor 2A): involved in, IMP PMID:19318092
- Kit (KIT proto-oncogene receptor tyrosine kinase): involved in, IEA
- Tek (TEK receptor tyrosine kinase): acts upstream of or within, ISO
- Tnfrsf14 (TNF receptor superfamily member 14): acts upstream of or within, ISO

Genes annotated directly: involved in, IEA; ISO (5):
Inava, Irf5, Nlrp3, Nod2, Trim6

Genes annotated directly: involved in, ISO (8):
- Defb43 (defensin beta 43)
- Lacc1 (laccase domain containing 1)
- Clec7a (C-type lectin domain containing 7A)
- Wnt5a (Wnt family member 5A)
- Sphk2 (sphingosine kinase 2)
- Scimp (SLP adaptor and CSK interacting membrane protein)
- Hk1 (hexokinase 1)
- Laptm5 (lysosomal protein transmembrane 5)

Further genes annotated to more specific terms (58):
Arid5a B2m Cd160 Cd226 Cd36 Cd36l1 Cd55 Cd7 Cd74 Cd81 Clnk Ddx1 Ddx21 Dennd1b Dhx36 Fcer1g Fzd5 Gata3 Gimap5 Il18 Il18r1 Il1b Il1r1 Il21 Il4
Il6 LOC134486712 Malt1 Map3k7 Mavs Mif Nmu Nmur1 Nr4a3 Plcg2 Prkcz Rig1 Rsad2 RT1-A2 RT1-CE16 RT1-CE5 RT1-M3-1 Rtn4 Sash3 Sectm1a Sectm1b Sema7a Sirt1 Slamf1 Spon2
Tbx21 Ticam1 Tlr2 Tlr4 Tnfsf4 Traf2 Traf6 Xcl1

GO term: positive regulation of cytokine production involved in immune response
Any process that activates or increases the frequency, rate, or extent of cytokine production that contributes to an immune response.
Identifier: GO:0002720
Parent terms: is a positive regulation of cytokine production; is a positive regulation of production of molecular mediator of immune response; is a regulation of cytokine production involved in immune response
Regulates: positively regulates cytokine production involved in immune response
Child terms with annotated genes: positive regulation of T cell cytokine production (31); positive regulation of natural killer cell cytokine production (8); positive regulation of dendritic cell cytokine production (11); positive regulation of myeloid leukocyte cytokine production involved in immune response (24)
